Transcription factor: Ep400 (E1A binding protein p400)
Species: Mus musculus
Database: TFLink, small- and large-scale evidence

Targets (2770):
1700102P08Rik, 1810024B03Rik, 2310057M21Rik, 2410002F23Rik, 2610008E11Rik, 2610021A01Rik, 2610318N02Rik, 2700049A03Rik, 4930447C04Rik, 4930503L19Rik, 4930524J08Rik, 4933427D14Rik, 4933430I17Rik, 5730596B20Rik, 6820408C15Rik, A530084C06Rik, A730061H03Rik, A930004D18Rik, AA474408, Aaas, Aacs, Aak1, Aars1, Aars2, Aatf,
Abcc3, Abcc4, Abce1, Abhd10, Abhd11, Abhd6, Abl2, Abraxas1, Acaa2, Acadm, Acap3, Acat2, Acot13, Acox1, Actb, Actl6a, Actr3b, Adam10, Adamts2, Adat1, Adgrl1, Adgrl2, Adh5, Adk, Adnp,
Adpgk, Adprs, Adra2b, Adrb2, Adrm1, Aen, Afg2a, Afg3l1, Agbl5, Agfg1, Ago3, Agpat5, Agrp, Ahi1, Aimp1, Aimp2, Ak4, Ak6, Akap1, Akap8, Akap8l, Akip1, Akr1c19, Akt1s1, Akt2,
Alad, Aldh16a1, Aldh18a1, Aldh9a1, Aldoa, Alg5, Alkbh1, Alkbh5, Alms1, Alox5, Als2cl, Alx3, Alx4, Amdhd2, Anapc1, Anapc10, Anapc13, Anapc15, Anapc16, Anapc5, Angptl4, Ankef1, Ankhd1, Ankmy2, Ankrd13c,
Ankrd17, Ankrd24, Ankrd26, Ankrd28, Ankrd37, Ankrd45, Anks1, Anks1b, Anln, Anp32b, Ap1g1, Ap1m1, Ap2a2, Ap2m1, Ap3m1, Ap3s2, Ap4b1, Ap4m1, Ap4s1, Ap5m1, Apex1, Aph1c, Aplp2, Apobec3, Arf6,
Arhgap11a, Arhgap12, Arhgap19, Arhgap31, Arhgap35, Arhgap4, Arhgdia, Arhgef1, Arhgef19, Arhgef2, Arid1a, Arid2, Arid4a, Arih1, Arl14ep, Arl3, Arl4a, Arl6ip1, Arl6ip6, Armc1, Armc6, Armc8, Arnt, Arrb2, Arrdc1,
Arrdc3, Arrdc4, Arsg, Artn, Arv1, Asb13, Ascc1, Asf1b, Ash1l, Asns, Aspscr1, Asxl1, Atad2, Atad2b, Atad3a, Ate1, Atf5, Atf6, Atf6b, Atf7, Atf7ip, Atg101, Atg4c, Atg5, Atic,
Atl2, Atl3, Atoh1, Atp1a1, Atp1b1, Atp4a, Atp5f1a, Atp5f1b, Atp5f1c, Atp5mc1, Atp5mc2, Atp5mc3, Atp6v1b2, Atp6v1d, Atp6v1h, Atp8b1, Atpsckmt, Atraid, Atxn1, Atxn2, Atxn2l, Atxn7l2, AU041133, Aurka, Aurkb,
Auts2, Avl9, Avpi1, B230217C12Rik, B3gnt2, B3gnt7, B3gnt9, Bag4, Bag5, Bahd1, Banf1, Baz1b, Baz2b, Bbof1, Bbs10, Bbs12, BC025920, BC049762, Bcam, Bcan, Bcat2, Bckdha, Bckdk, Bcl11a, Bcl11b,
Bcl2, Bcl7c, Bcor, Bcorl1, Bdp1, Bhlhe40, Bicd1, Birc2, Birc5, Blcap, Bloc1s2, Bloc1s4, Bmf, Bmi1, Bmp1, Bmp7, Bmp8a, Bnip1, Bod1l, Bola1, Bola2, Braf, Brat1, Brca2, Brd2,
Brd4, Brd8, Brd9, Brix1, Brpf1, Bscl2, Btaf1, Btbd2, Btbd8, Btf3, Btf3l4, Btg2, Btg3, Bub3, Bzw2, C1qbp, C2, C2cd3, Ca14, Cachd1, Cacna2d2, Cacnb3, Cacybp, Cad, Cadm4,
Calm1, Calm2, Calm3, Calr, Camk1d, Camk2n1, Camkmt, Camkv, Camta1, Cand1, Capn10, Caprin1, Capzb, Carf, Carm1, Castor1, Catsper2, Cbln1, Cbs, Cbx2, Cbx4, Cbx5, Cbx7, Cbx8, Ccar1,
Ccdc116, Ccdc12, Ccdc124, Ccdc126, Ccdc138, Ccdc146, Ccdc148, Ccdc157, Ccdc163, Ccdc171, Ccdc174, Ccdc18, Ccdc57, Ccdc59, Ccdc73, Ccdc9, Ccdc92, Ccl12, Ccm2, Ccna2, Ccnb1, Ccnb2, Ccnd2, Ccne2, Ccnf,
Ccng1, Ccni, Ccnl2, Ccno, Ccnt1, Cct3, Cct4, Cct5, Cd164, Cd2ap, Cd2bp2, Cd47, Cd63, Cdc20, Cdc25b, Cdc40, Cdc42se1, Cdc5l, Cdca2, Cdca5, Cdca7, Cdca7l, Cdh1, Cdh22, Cdh3,
Cdin1, Cdipt, Cdiptos, Cdk11b, Cdk12, Cdk13, Cdk20, Cdk2ap2, Cdk4, Cdk5rap2, Cdk5rap3, Cdk6, Cdk7, Cdkal1, Cdkl2, Cdkn1a, Cdkn2a, Cdkn2c, Cdnf, Cdpf1, Cds1, Cds2, Cdx2, Cebpa, Celf1,
Cenpe, Cenpl, Cenpm, Cenpu, Cep104, Cep41, Cep55, Cep63, Cep72, Cep76, Cep85, Cep95, Cept1, Cers5, Cert1, Cetn2, Cetn3, Cetn4, Cfap300, Cfap44, Cfap57, Cfdp1, Cggbp1, Chac1, Chchd7,
Chd1, Chd2, Chd8, Chka, Chmp4b, Chmp7, Chp1, Chpt1, Chrac1, Chrna9, Chtf8, Chtop, Churc1, Ciao1, Ciapin1, Ciart, Cinp, Cip2a, Cipc, Cirbp, Cisd2, Cited2, Ckap2, Ckap5, Cks1b,
Cks2, Clcn2, Clcn3, Clcn4, Clcn6, Clhc1, Clk4, Cln5, Clns1a, Clp1, Clptm1l, Clta, Cmss1, Cnih4, Cnnm2, Cnot1, Cnot12, Cnot6, Cnpy2, Cnpy3, Cnst, Coa4, Coa7, Coa8, Cog4,
Cog8, Coil, Col26a1, Col2a1, Col4a1, Commd1, Commd10, Commd1b, Commd9, Comtd1, Copg2, Cops2, Cops5, Cops6, Cops7a, Cops7b, Cops8, Coq6, Coq9, Cox10, Cox20, Cox4i1, Cox5a, Cox8a, Coxfa4,
Cpeb3, Cpped1, Cpz, Cr1l, Crat, Crebrf, Crebzf, Creld1, Crkl, Crmp1, Crtc1, Crybg2, Cs, Cse1l, Csnk1d, Cspp1, Cstf1, Cstf2, Cstf2t, Ctbp2, Ctc1, Ctdp1, Ctdsp2, Ctnnal1, Ctnnb1,
Ctps1, Ctsh, Ctu2, Cul3, Cul4a, Cul4b, Cul7, Cwc27, Cwf19l1, Cxcl14, Cxxc4, Cyb5b, Cyp2u1, Cyp4f16, Cyp51, Cyrib, D5Ertd579e, D8Ertd738e, Daam1, Dag1, Dap3, Dapk3, Dars1, Dazap1, Dbf4,
Dbi, Dbp, Dcaf11, Dcaf17, Dclk2, Dclre1b, Dcp1b, Dcph1, Dctd, Dctn1, Dctn5, Dctn6, Ddc, Ddias, Ddit3, Ddit4, Ddost, Ddrgk1, Ddx17, Ddx18, Ddx20, Ddx21, Ddx25, Ddx31, Ddx39a,
Ddx39b, Ddx3x, Ddx46, Ddx50, Ddx51, Ddx54, Ddx55, Ddx56, Dedd, Dennd1a, Dennd1b, Dennd2a, Dennd2b, Derpc, Desi1, Det1, Dffb, Dhcr24, Dhps, Dhrs3, Dhrs7, Dhx30, Dhx33, Dhx38, Dhx40,
Dhx9, Diaph1, Dimt1, Dio3, Dipk1a, Disp3, Dkc1, Dlec1, Dlg1, Dlgap4, Dlx1, Dlx6, Dmac1, Dmac2l, Dmbx1, Dmc1, Dmrt2, Dmrta2, Dnaaf5, Dnai4, Dnaja2, Dnajb14, Dnajb4, Dnajc11, Dnajc16,
Dnajc21, Dnph1, Dnttip2, Dock9, Dohh, Dpagt1, Dph1, Dph6, Dph7, Drc1, Drg2, Drosha, Dsn1, Dtl, Dtwd1, Dtwd2, Dus2, Dusp12, Dusp15, Dusp18, Dusp9, Dvl2, Dxo, Dynll2, Dynlt2b,
Dyrk1a, Dzank1, Dzip3, E2f3, E2f7, Eapp, Ears2, Ebag9, Ebf1, Ebf2, Ebf3, Ebna1bp2, Ecd, Ecel1, Ect2, Eed, Eef1a1, Eef1akmt1, Eef1akmt2, Eef1akmt3, Eef1b2, Eef1d, Eef2, Efcc1, Efl1,
Efna1, Efna5, Egf, Egfl7, Egr3, Ehmt2, Eif1, Eif1ad, Eif2ak4, Eif2b1, Eif2s1, Eif2s2, Eif2s3x, Eif3a, Eif3d, Eif3e, Eif3k, Eif3m, Eif4a1, Eif4a3, Eif4e, Eif4g1, Eif4g2, Eif4g3, Eif5,
Eif5a, Elf1, Elf2, Elf4, Elk4, Elovl6, Elp2, Emc1, Emc10, Emc4, Emc6, Emc8, Eml1, Emx2, Enc1, Endov, Enkd1, Entrep3, Eomes, Ep300, Epb41l4a, Epb41l5, Epm2aip1, Eprs1, Erbb2,
Ercc2, Ercc6, Ercc8, Erh, Erlin1, Ero1a, Erp29, Esco1, Espl1, Esrp1, Esrra, Esyt2, Etf1, Etnk1, Eva1c, Exd1, Exo1, Exoc2, Exosc1, Exosc10, Exosc2, Exosc4, Exosc5, Exosc7, Exosc8,
Eya4, Ezh2, Ezr, Fabp3, Faf1, Faim, Fam120a, Fam149b, Fam161b, Fam162a, Fam174c, Fam178b, Fam204a, Fam216a, Fam222b, Fam227b, Fam53a, Fam72a, Fam98a, Fancc, Fancl, Far1, Farsa, Farsb, Fasn,
Fastkd3, Fat1, Fau, Fbl, Fbn2, Fbxl19, Fbxl20, Fbxl5, Fbxl9, Fbxo22, Fbxo30, Fbxo33, Fbxo36, Fbxo42, Fbxo5, Fbxw4, Fbxw9, Fchsd2, Fdx2, Fdxacb1, Fem1b, Fev, Fezf1, Ffar4, Fgf9,
Fgfr1op2, Fgfr2, Fhl4, Fignl1, Fiz1, Fkbp2, Fkbp3, Flad1, Fli1, Flrt2, Flt1, Flt3l, Fmc1, Fn1, Fnbp1, Fnip2, Fntb, Fosl2, Foxa1, Foxa2, Foxb2, Foxc2, Foxd2, Foxf1, Foxf2,
Foxg1, Foxj3, Foxo4, Foxp4, Foxred1, Fra10ac1, Frg2f1, Fscn1, Ftl1, Fubp1, Fus, Fut10, Fxr1, Fzd2, Fzd7, Fzr1, G2e3, G3bp2, Gabbr1, Gabpb2, Gad1, Gad2, Galk2, Galnt16, Galnt17,
Galnt2, Galnt7, Gamt, Ganab, Gapdh, Gar1, Garem2, Gart, Gata3os, Gata3un, Gata6, Gatad2a, Gatad2b, Gatb, Gatc, Gdap2, Gdf9, Gdi2, Gdpd5, Gem, Gemin7, Get1, Gfpt2, Gfra2, Gga3,
Ghitm, Gigyf2, Gin1, Gipc2, Git2, Gla, Glb1, Glis3, Glmn, Glrx3, Gls, Glt8d1, Gm10382, Gm10644, Gm10762, Gm11444, Gm19426, Gm20390, Gm20532, Gm20715, Gm21411, Gm21985, Gm2381, Gm26620, Gm26938,
Gm28047, Gm28539, Gm29609, Gm42878, Gm43720, Gm49342, Gm49486, Gm5113, Gm5447, Gm9903, Gm9949, Gm9958, Gmnn, Gna11, Gnai2, Gnb1, Gnb1l, Gng3, Gng5, Gnl3, Gnl3l, Gnpat, Golm2, Gopc, Gp1bb,
Gpalpp1, Gpatch3, Gpatch4, Gpbp1l1, Gpc2, Gphn, Gphr, Gpn3, Gpr155, Gpr19, Gps2, Gpt2, Gpx1, Grid1, Grip1, Grm7, Grm8, Grwd1, Gsc, Gse1, Gspt1, Gstcd, Gstt2, Gstz1, Gsx1,
Gsx2, Gtf2a1, Gtf2h1, Gtf2h3, Gtf3a, Gtf3c2, Gtf3c5, Gtf3c6, Gtpbp10, Gtpbp4, Gtse1, Gucd1, Guf1, Gys1, H13, H2ac21, H2ax, H2az1, H3-3a, H4c1, Hagh, Hat1, Haus5, Hax1, Hcfc1r1,
Hcrtr1, Hdac4, Hddc2, Hdgf, Hdlbp, Heatr5b, Hectd1, Hells, Helq, Hemk2, Herc1, Herpud1, Hes1, Hexa, Hexd, Hexim1, Hexim2, Hgh1, Higd2a, Hint1, Hint3, Hipk1, Hira, Hirip3, Hivep2,
Hjurp, Hlcs, Hlx, Hmces, Hmga1, Hmga2, Hmgb1, Hmgn1, Hmgn2, Hmgxb4, Hmmr, Hmox1, Hmx2, Hmx3, Hnrnpa1, Hnrnpa2b1, Hnrnpab, Hnrnpc, Hnrnpd, Hnrnpf, Hnrnph1, Hnrnph3, Hnrnpk, Hnrnpl, Hnrnpm,
Hnrnpr, Hnrnpu, Hnrnpul2, Hoga1, Hormad1, Hoxa11, Hoxa2, Hoxb1, Hoxb2, Hoxb4, Hoxb6, Hoxb7, Hoxc13, Hoxc6, Hoxc9, Hoxd13, Hoxd3, Hps5, Hrk, Hs2st1, Hsd17b12, Hsd17b14, Hsf2bp, Hsp90ab1, Hsp90b1,
Hspa14, Hspa5, Hspa8, Hspa9, Hspbap1, Hspd1, Hspe1, Hspg2, Htr1b, Huwe1, Hyls1, Hyou1, Iars1, Ibtk, Icam1, Ice1, Idh1, Idh3g, Ier5l, Ifi30, Ifrd1, Ift70a1, Igf2bp1, Igfbp2, Igfbp5,
Igsf9, Ik, Il4i1, Ilf3, Ilk, Immp2l, Imp4, Impa2, Inafm2, Ing2, Ing3, Ing5, Inhbb, Inhbe, Ino80, Ino80e, Inpp5f, Insm1, Ints12, Ints5, Ints6, Ints7, Ipo13, Ipo7, Iqcg,
Irak1bp1, Irf2, Irf2bpl, Irf9, Irs1, Irx2, Irx6, Isca1, Isg20l2, Isoc2a, Isy1, Itch, Itfg2, Itgb1bp1, Itgb3bp, Itpa, Itpr1, Itpripl2, Iws1, Jade1, Jarid2, Jkamp, Jmjd4, Jmjd8, Jmy,
Jtb, Kalrn, Kansl1, Kansl2, Kat2a, Kat5, Kat6a, Kat6b, Kat7, Kbtbd4, Kcnh3, Kcnj8, Kcnk12, Kcnt2, Kctd1, Kctd15, Kctd9, Kdm3a, Kdm3b, Kdm5b, Kdm7a, Kdm8, Kdr, Kdsr, Khdrbs1,
Kiaa0895, Kif11, Kif15, Kif20a, Kif2a, Kifc1, Kifc5b, Kin, Kirrel1, Klf10, Klf13, Klf2, Klf3, Klhdc10, Klhdc4, Klhl20, Kmt2a, Knl1, Kntc1, Kpna2, Kpnb1, Kptn, Krr1, Krt33a, Krtcap3,
Ksr2, Kti12, Kxd1, L1td1, L2hgdh, L3hypdh, L3mbtl2, Lactb2, Lamp1, Lamp5, Lamtor1, Lamtor2, Lamtor4, Lap3, Laptm4a, Larp1, Larp7, Lars1, Lars2, Lbhd2, Lbx1, Lcorl, Ldb1, Lef1, Lefty2,
Lemd1, Lemd2, Leprotl1, Lhfpl5, Lhx1, Lhx2, Lhx5, Lhx6, Lhx9, Lias, Lig3, Lingo1, Liph, Lipt1, Lmf2, Lmo2, Lmo4, Lmo7, Lmx1a, Lnpep, Lonp1, Lpcat3, Lrp12, Lrp2, Lrrc24,
Lrrc40, Lrrc4b, Lrrc51, Lrrc73, Lrrc8a, Lrrc8d, Lrrfip1, Lrriq4, Lrsam1, Lsm1, Lsm12, Lsm2, Lsm3, Lsm7, Ltbp2, Ltv1, Luc7l, Luc7l2, Lyar, Lyrm4, M6pr, Maco1, Macrod1, Mafb, Maff,
Magi2, Magoh, Magt1, Mak16, Maml3, Man1b1, Manba, Manf, Map3k1, Map3k12, Map3k5, Map4k1, Mapda, Mapk1ip1l, Mapk8, Mapkap1, Mapkapk5, Marchf10, Marchf7, Mars1, Maskbp3, Mat2b, Matcap1, Matr3, Max,
Mbd3, Mblac2, Mboat7, Mbtd1, Mcee, Mcf2l, Mcl1, Mcm3, Mcm3ap, Mcm4, Mcm6, Mcm7, Mcmbp, Mcph1, Mctp2, Mdc1, Mdga1, Mdh2, Mdm2, Mdm4, Mea1, Meaf6, Med13, Med19, Med22,
Med31, Med4, Mei4, Meiob, Meis1, Meis2, Mepce, Mesd, Metap1d, Metap2, Mettl1, Mettl13, Mettl25, Mettl25b, Mettl3, Mettl4, Mettl5, Mettl6, Mettl8, Mettl9, Mex3a, Mex3b, Mfge8, Mfsd1, Mfsd11,
Mgarp, Mgme1, Micos10, Mideas, Mier1, Mims1, Minar1, Mindy1, Mis18bp1, Mix23, Mkks, Mkrn3, Mlec, Mlh1, Mllt1, Mllt10, Mllt3, Mmaa, Mmachc, Mmadhc, Mms19, Mnd1, Mnt, Mnx1, Mob4,
Mogat1, Mon1b, Morc1, Morc2a, Morf4l1, Morn2, Mospd3, Mov10l1, Mphosph10, Mpped2, Mrc2, Mre11a, Mrm1, Mrm2, Mroh5, Mrpl1, Mrpl11, Mrpl12, Mrpl13, Mrpl18, Mrpl2, Mrpl20, Mrpl33, Mrpl40, Mrpl43,
Mrpl47, Mrpl49, Mrpl50, Mrpl51, Mrpl52, Mrpl54, Mrpl57, Mrps12, Mrps15, Mrps18a, Mrps18b, Mrps18c, Mrps21, Mrps27, Mrps35, Mrps5, Mrps7, Mrto4, Msantd2, Msh2, Msh6, Msi2, Msl2, Msx1, Mta1,
Mta2, Mta3, Mtbp, Mtdh, Mterf3, Mterf4, Mtf2, Mtg1, Mthfd1l, Mthfr, Mtln, Mtnap1, Mtnd1, Mtnd5, Mtor, Mtss1, Mttp, Mtx1, Mtx3, Mxi1, Mybbp1a, Mycbp, Myef2, Myl12a, Myl6,
Mymx, Myo19, N4bp2l2, Naa10, Naa12, Naa16, Naa25, Naaa, Nab2, Nabp1, Nabp2, Nadk, Naf1, Nagpa, Nanp, Nap1l1, Napepld, Narf, Nars1, Nat10, Nav1, Ncapd2, Ncbp2, Ncbp2as2, Nck1,
Ncln, Ncoa2, Ncoa5, Ndc1, Ndor1, Ndufa11, Ndufaf4, Ndufaf5, Ndufaf7, Ndufb11b, Ndufb2, Ndufb5, Ndufs1, Ndufs3, Ndufs8, Necab2, Nefl, Neil2, Nek2, Nelfa, Nell1, Nemp1, Neurl1a, Nfe2l1, Nfe2l3,
Nfia, Nfic, Nfix, Nfs1, Nfyb, Nfyc, Nhlrc3, Nhp2, Nhsl2, Nif3l1, Nifk, Ninj1, Ninl, Nipal3, Nipsnap2, Nit1, Nkiras1, Nkx2-1, Nkx2-2, Nkx2-3, Nkx2-9, Nle1, Nmd3, Nme1, Nmt2,
Nob1, Noc2l, Noc3l, Noc4l, Noct, Nol12, Nol7, Nol9, Nolc1, Nop10, Nop16, Nop2, Nop56, Nop58, Nopchap1, Nosip, Noxo1, Nphp3, Npm1, Npsr1, Nptx2, Npy, Npy2r, Nr0b1, Nr2f1,
Nr2f2, Nr4a2, Nras, Nrf1, Nrg2, Nrn1, Nrp2, Nrros, Nrxn2, Nsd1, Nsdhl, Nsun2, Nsun3, Nsun4, Nt5c3, Nt5m, Ntan1, Ntmt1, Ntn3, Ntpcr, Ntrk3, Nub1, Nubp1, Nucks1, Nucleolin,
Nudcd2, Nudt1, Nudt19, Nudt6, Nudt9, Nup153, Nup35, Nup50, Nup54, Nup88, Nusap1, Nutf2, Nvl, Nxf1, Oat, Obsl1, Ociad1, Odad1, Odad4, Odc1, Odf2, Odr4, Oga, Ogdh, Ogdhl,
Ogfod3, Ogt, Oip5, Ola1, Olig2, Onecut2, Onecut3, Opa3, Orc5, Orc6, Osbpl9, Osgep, Ostm1, Otub1, Otulin, Oxr1, Oxsr1, Pabir1, Pabpc1, Pabpc4, Pafah2, Paics, Paip2, Pak1ip1, Pak2,
Palb2, Pard3, Pard6b, Pate2, Patz1, Pax2, Pax3, Pax6, Pax7, Pax9, Paxip1, Pbk, Pbld1, Pbld2, Pbrm1, Pbx3, Pcbp1, Pcbp4, Pcdh1, Pcdh10, Pcdh19, Pcdh7, Pcdhgb6, Pcf11, Pcgf6,
Pcid2, Pck2, Pcm1, Pcmtd1, Pcna, Pcnx2, Pcnx4, Pcsk5, Pdcd7, Pde4a, Pde9a, Pdgfa, Pdgfc, Pdgfra, Pdhx, Pdia3, Pdia4, Pdia6, Pdk1, Pdlim5, Pds5b, Pdss1, Peak1, Pecr, Peds1,
Pef1, Pemt, Pes1, Pex11a, Pex19, Pex3, Pfas, Pfdn2, Pfkfb3, Pfkp, Pgam1, Pgap2, Pgm2l1, Phb1, Phf14, Phf20, Phf21a, Phf23, Phip, Phospho1, Phox2b, Phrf1, Picalm, Pick1, Pigb,
Pigl, Pigw, Pih1d1, Pikfyve, Pim3, Pimreg, Pip4k2a, Pip4k2b, Pip4p1, Pip4p2, Pip5k1a, Pip5k1c, Pithd1, Pitpnb, Pitpnm2, Pitrm1, Pitx1, Pitx2, Pkdcc, Pkn3, Pknox1, Pkp1, Pkp4, Pla2g1b, Pla2g6,
Plag1, Plcb4, Plcxd2, Plekha4, Plekhb1, Plekhg3, Plekhg4, Plekhh1, Plekhm1, Plin3, Plk2, Plod3, Plscr1, Plscr3, Pltp, Plxnc1, Pms2, Pnldc1, Pnp, Pnrc1, Pnrc2, Podxl, Poglut1, Pold3, Poldip2,
Poldip3, Pole, Pole3, Pole4, Polg2, Poli, Polk, Polr1b, Polr1f, Polr1h, Polr1has, Polr2e, Polr2h, Polr2m, Polr3b, Polr3d, Polr3f, Polr3g, Pomt1, Pop1, Pou3f2, Pou3f3, Pou4f1, Pou4f3, Ppan,
Ppargc1b, Ppat, Ppia, Ppib, Ppic, Ppid, Ppif, Ppig, Ppil1, Ppil3, Ppm1a, Ppm1l, Ppp1r10, Ppp1r14b, Ppp1r15a, Ppp1r15b, Ppp1r18, Ppp1r3e, Ppp1r8, Ppp1r9b, Ppp2cb, Ppp2r1a, Ppp2r1b, Ppp2r5a, Ppp2r5d,
Ppp4r3a, Pprc1, Pradc1, Prcp, Prdm1, Prdm10, Prdm12, Prdm4, Prdm5, Prdm6, Prdx6, Prep, Prepl, Prkag2, Prkar1b, Prkce, Prkdc, Prkg1, Prmt5, Prorp, Proser1, Prpf19, Prpf3, Prpf38b, Prpf40a,
Prr14l, Prrc2c, Prrg2, Prss16, Prss36, Prss45, Psat1, Psd4, Psenen, Psma5, Psma8, Psmb1, Psmb2, Psmc4, Psmd1, Psmd12, Psmd5, Psme3, Psme4, Psmg2, Psmg3, Ptbp1, Ptcd2, Ptch1, Ptdss1,
Ptdss2, Pten, Ptges2, Ptges3, Ptgr3, Ptma, Ptp4a1, Ptp4a2, Ptpa, Ptpn13, Ptpn14, Ptpn4, Ptpn9, Ptprg, Ptprs, Ptrh1, Pum1, Pum3, Pus1, Pus3, Pusl1, Pxmp2, Pycr1, Qrich1, Qser1,
Qtgal, Qtman, Qtrt1, Rab12, Rab13, Rab1b, Rab23, Rab30, Rab35, Rab3gap2, Rab8a, Rabep2, Rabggtb, Rabl3, Rac1, Racgap1, Rack1, Rad1, Rad17, Rad23b, Rad50, Rai1, Ralgps2, Raly, Ran,
Ranbp1, Ranbp10, Ranbp17, Ranbp3, Rangap1, Rap1gap, Rapgef1, Rasal2, Rasgrf1, Rasgrp2, Rasl11b, Rassf3, Rassf7, Raver1, Rbbp4, Rbbp7, Rbck1, Rbks, Rbl1, Rbm19, Rbm25, Rbm34, Rbm38, Rbm39, Rbm5,
Rbm8a, Rbmxl2, Rbpj, Rbpms, Rcc1, Rcc1l, Rcc2, Rccd1, Rchy1, Rcor2, Rdh13, Rela, Rere, Rfc1, Rfesd, Rft1, Rfx5, Rfx6, Rfx7, Rgma, Rgs7bp, Rhbdd2, Rhebl1, Rhoa, Ribc1,
Rida, Rif1, Rimklb, Rims2, Rin1, Rint1, Riok2, Riox2, Ripply3, Rita1, Rlf, Rmi1, Rmnd1, Rnd2, Rnf114, Rnf125, Rnf126, Rnf13, Rnf145, Rnf157, Rnf166, Rnf167, Rnf214, Rnf220, Rnf32,
Rnf38, Rnf44, Rnf7, Rnmt, Rnpepl1, Romo1, Ropn1l, Rora, Rpain, Rpap2, Rpe, Rpf1, Rpf2, Rpl10, Rpl10a, Rpl10l, Rpl11, Rpl12, Rpl13, Rpl13a, Rpl14, Rpl15, Rpl18, Rpl21, Rpl22,
Rpl22l1, Rpl23, Rpl23a, Rpl26, Rpl27, Rpl27a, Rpl28, Rpl29, Rpl3, Rpl30, Rpl31, Rpl32, Rpl35, Rpl35a, Rpl36, Rpl36a, Rpl37a, Rpl38, Rpl39, Rpl4, Rpl41, Rpl5, Rpl6, Rpl7, Rpl7a,
Rpl8, Rpl9, Rplp2, Rpp38, Rprd1b, Rprd2, Rps10, Rps13, Rps14, Rps15, Rps17, Rps18, Rps19, Rps2, Rps20, Rps24, Rps26, Rps27, Rps27a, Rps27l, Rps29, Rps3, Rps4x, Rps6, Rps6ka1,
Rps6ka5, Rps6kb1, Rps7, Rps8, Rpsa, Rpusd2, Rragb, Rragc, Rreb1, Rrm1, Rrm2, Rrm2b, Rrp15, Rrp1b, Rrp36, Rrp7a, Rrp8, Rsbn1, Rsrc2, Rsrp1, Rtel1, Rtn4, Rtn4ip1, Rtn4rl2, Runx1t1,
Runx2, Rxrb, S100pbp, Sacm1l, Sae1, Sall3, Samd4, Samm50, Sap25, Sap30, Sar1b, Satb1, Saxo2, Saysd1, Scaf8, Scamp2, Scamp3, Scamp4, Scfd1, Schip1, Scn3b, Sco2, Scrib, Sdad1, Sdc1,
Sde2, Sdf4, Sec11c, Sec13, Sec24a, Sec31a, Sec61a2, Sec62, Sec63, Secisbp2, Selenof, Selenoh, Selenom, Selenos, Selenow, Sema5b, Sema6a, Senp8, Sephs2, Septin11, Septin2, Septin7, Serbp1, Serf2, Serpine1,
Sertad2, Set, Sf1, Sf3a2, Sf3b3, Sfmbt2, Sfpq, Sgf29, Sgpl1, Sgsm1, Sgsm3, Sgtb, Sh3bgrl2, Sh3bp5l, Shb, Shc1, Shcbp1l, Shfl, Shisa5, Shld1, Shld2, Shmt1, Shoc2, Sigmar1, Sil1,
Sim1, Sim2, Sinhcaf, Siral2, Sirpa, Sirt1, Sirt6, Six1, Six2, Six4, Ska3, Skic8, Skida1, Skor1, Skp1, Slbp, Slc12a6, Slc12a7, Slc12a8, Slc12a9, Slc16a1, Slc16a2, Slc16a3, Slc16a6, Slc1a5,
Slc20a1, Slc22a14, Slc25a11, Slc25a26, Slc25a28, Slc25a39, Slc25a40, Slc26a2, Slc29a1, Slc2a1, Slc2a3, Slc33a1, Slc35a4, Slc35b2, Slc35d3, Slc38a2, Slc38a6, Slc38a7, Slc39a13, Slc39a6, Slc39a7, Slc39a9, Slc3a2, Slc43a2, Slc5a6,
Slc61a1, Slc6a6, Slc6a9, Slc7a5, Slf2, Slirp, Slk, Sltm, Slx4ip, Smad2, Smad3, Smarcad1, Smarcb1, Smarcd2, Smc3, Smchd1, Smdt1, Smg5, Smg8, Smim10l1, Smim19, Smim20, Smim30, Smndc1, Smpdl3b,
Sms, Smyd3, Smyd5, Snap47, Snapin, Snd1, Snhg16, Snrnp200, Snrnp35, Snrnp70, Snrpa, Snrpb, Snrpd1, Snrpd3, Snrpe, Snu13, Snx15, Snx17, Snx18, Snx24, Snx5, Snx8, Soat2, Socs2, Socs4,
Sod1, Sod2, Son, Sox1, Sox12, Sox14, Sox21, Sp1, Sp4, Sp6, Spag16, Spag7, Spata1, Spata13, Spats1, Spats2, Spc25, Spcs1, Spesp1, Sphk2, Spin1, Spire2, Sppl2b, Spred2, Srcap,
Srd5a1, Srebf1, Srek1ip1, Srfbp1, Srgap2, Srm, Srp19, Srpra, Srrt, Srsf1, Srsf10, Srsf11, Srsf2, Srsf3, Srsf6, Ss18, Ssb, Ssbp1, Ssbp2, Ssbp4, Ssmem1, Ssr1, Ssr4, Ssu72, St13,
St3gal4, Stag2, Stag3, Stam2, Stard3, Stard6, Stat3, Stc2, Stk39, Stk40, Stmn1, Stoml2, Stpg1, Strbp, Stt3b, Stx4a, Stx5a, Styxl1, Sucla2, Suds3, Sugp2, Sulf2, Sumf2, Sumo2, Sumo3,
Supt16, Supt3, Suz12, Syde2, Syncrip, Syne3, Syngr4, Synj1, Syt14, Syt9, Tab1, Tacc3, Taco1, Taf12, Taf15, Taf5l, Taf6l, Taf8, Taf9, Tal1, Tango6, Tank, Taok2, Tardbp, Tars1,
Tas1r1, Tasor, Tax1bp3, Tbc1d1, Tbc1d13, Tbc1d15, Tbc1d17, Tbc1d2, Tbc1d24, Tbc1d25, Tbc1d7, Tbck, Tbl1x, Tbl1xr1, Tbrg1, Tbrg4, Tbx1, Tbx15, Tbx20, Tbx3, Tbx5, Tcam1, Tcerg1, Tcf3, Tcof1,
Tcp1, Tcp11, Tcta, Tdh, Tdp2, Tdrd12, Tdrd3, Tefm, Ten1, Tent2, Tent4a, Tent4b, Tert, Tesk2, Tex10, Tex19.1, Tfam, Tfap2b, Tfap4, Tfb2m, Tgfbrap1, Tgif1, Tgif2, Tgs1, Thap1,
Thbs3, Them7, Thg1l, Thoc1, Thoc6, Thrap3, Thumpd1, Thumpd3, Tial1, Ticam1, Tigd5, Timm10, Timm17a, Timm21, Timm9, Tiparp, Tipin, Tjp2, Tkt, Tlcd1, Tle1, Tm9sf2, Tm9sf4, Tma16, Tmbim4,
Tmco1, Tmed10, Tmed5, Tmed7, Tmem109, Tmem11, Tmem116, Tmem121b, Tmem127, Tmem129, Tmem131l, Tmem132b, Tmem132c, Tmem132e, Tmem143, Tmem150a, Tmem164, Tmem167b, Tmem169, Tmem178, Tmem178b, Tmem179b, Tmem201, Tmem203, Tmem208,
Tmem209, Tmem223, Tmem229a, Tmem230, Tmem240, Tmem259, Tmem263, Tmem265, Tmem268, Tmem39a, Tmem39b, Tmem41b, Tmem42, Tmem43, Tmem63a, Tmem68, Tmem79, Tmpo, Tmppe, Tmprss12, Tmsb4x, Tnfaip8l2, Tnfrsf1a, Tnrc18, Tnrc6b,
Tob1, Tomm20, Tomm40l, Tomm70a, Top1, Tox2, Tpbgl, Tpgs2, Tpp2, Tpst2, Tpx2, Tra2a, Trabd2b, Traf4, Trap1, Trappc10, Trappc13, Trappc2b, Trappc4, Trappc8, Trappc9, Triap1, Trib3, Trim23, Trim27,
Trim28, Trim34a, Trim37, Trim47, Trim59, Trim6, Trim71, Trip12, Trip13, Trip6, Trmo, Trmt1, Trmt10a, Trmt2a, Trmt5, Trmt61a, Trnau1ap, Trnt1, Trp53, Trp53bp1, Trp53bp2, Trpm4, Trpm8, Trps1, Tsacc,
Tsc22d4, Tsen2, Tsen34, Tsfm, Tshz3, Tsnaxip1, Tspan5, Tspoap1, Tsr1, Tsr2, Ttc13, Ttc16, Ttc17, Ttc21b, Ttc39d, Ttc41, Ttc9c, Tti1, Tti2, Ttk, Ttll4, Ttll9, Tuba1b, Tubb2b, Tubb4b,
Tubd1, Tubgcp2, Tubgcp5, Tut1, Tut4, Tut7, Tvp23b, Twist1, Twnk, Txlna, Txn2, Txndc12, Txndc17, Txnl4a, Txnl4b, Tyw2, U2af1l4, Uaca, Uba1, Uba2, Uba52, Ubac2, Ubald1, Ubap2, Ubap2l,
Ubc, Ube2b, Ube2d3, Ube2f, Ube2i, Ube2j2, Ube2q1, Ube2r2, Ube2s, Ube3d, Ubfd1, Ubl4a, Ubr1, Ubr4, Ubr5, Ubtd1, Ubxn1, Ubxn6, Uck2, Ugt8a, Uhrf1, Ulk2, Uncx, Ung, Upf3a,
Uqcc4, Uqcr10, Uqcrq, Urb2, Use1, Usp1, Usp10, Usp19, Usp2, Usp30, Usp32, Usp36, Usp37, Usp42, Usp43, Usp48, Usp49, Usp53, Usp9x, Uspl1, Ust, Utp18, Utp20, Utp23, Utp25,
Utp3, Utp4, Vamp2, Vars1, Vav2, Vax1, Vcpkmt, Vdac2, Virma, Vldlr, Vma12, Vma22, Vmac, Vps11, Vps13a, Vps13d, Vps18, Vps26a, Vps28, Vps29, Vps33a, Vps35, Vps36, Vps51, Vps52,
Vti1a, Wac, Wapl, Wars1, Wasf1, Wbp4, Wdfy1, Wdr12, Wdr25, Wdr27, Wdr3, Wdr31, Wdr36, Wdr4, Wdr43, Wdr62, Wdr7, Wdr70, Wdr74, Wdr93, Wdtc1, Wee1, Whamm, Whr1, Wipf2,
Wipi2, Wiz, Wnk1, Wnk4, Wnt10a, Wnt10b, Wnt11, Wnt5a, Wnt6, Wnt7b, Wrap53, Wsb2, Wtap, Xkr5, Xkr8, Xpc, Xpnpep3, Xpo4, Xpo6, Xpo7, Xpot, Xrcc5, Xrcc6, Xrn2, Xxylt1,
Yae1d1, Yars1, Yars2, Ybx1, Yif1b, Yipf2, Yju2, Yju2b, Ythdc1, Ythdf1, Ythdf2, Ywhae, Ywhaq, Zbtb10, Zbtb16, Zbtb21, Zbtb35, Zbtb37, Zbtb40, Zbtb46, Zbtb49, Zbtb7b, Zbtb8os, Zc3h12c, Zc3h13,
Zc3h4, Zc3h6, Zc3hc1, Zcchc2, Zcchc3, Zcwpw1, Zdhhc16, Zdhhc20, Zdhhc3, Zdhhc6, Zfand1, Zfas1, Zfp106, Zfp109, Zfp141, Zfp143, Zfp146, Zfp148, Zfp207, Zfp219, Zfp266, Zfp280d, Zfp292, Zfp346, Zfp365,
Zfp36l1, Zfp36l2, Zfp407, Zfp451, Zfp459, Zfp467, Zfp493, Zfp503, Zfp507, Zfp512b, Zfp524, Zfp532, Zfp536, Zfp58, Zfp593, Zfp599, Zfp605, Zfp609, Zfp619, Zfp622, Zfp638, Zfp644, Zfp655, Zfp661, Zfp664,
Zfp672, Zfp687, Zfp696, Zfp706, Zfp729a, Zfp750, Zfp768, Zfp770, Zfp771, Zfp784, Zfp799, Zfp800, Zfp809, Zfp82, Zfp839, Zfp866, Zfp882, Zfp941, Zfp948, Zfp981, Zfp985, Zfp989, Zfpl1, Zfr2, Zgrf1,
Zic1, Zic4, Zic5, Zmat3, Zmat5, Zmiz1, Zmym6, Zmynd8, Znfx1, Znhit1, Znhit6, Znrf3, Zranb2, Zscan10, Zscan22, Zswim1, Zwilch, Zwint, Zyx, Zzz3
